Organism: Homo sapiens
Source: ChEA3 tissue library, endocrine glands
Content: genes co-expressed with the factor in samples of this tissue

Co-expressed genes (300):
LDB1, USP4, NPHP1, EXOC3L2, RP11-453N18.1, SYN3, FBXW4P1, UGT3A1, RP11-23J18.1, STX18, ENKUR, RWDD3, CLXN, GXYLT1P2, RP11-815J4.5, XTBD1P1, RP11-232D9.2, AC073464.4, ENTR1P2, ORM2, ANPEP, SERPINI2, NELL1, CSNK1A1L, ZNF710,
TLCD4-RWDD3, CCL23, HIGD1AP1, ZNF391, RP11-705C15.2, ZDHHC8BP, RBP5, HOXB8, AC005019.2, EEF1GP8, RASSF1, PLRG1, ARRDC1, CDKL3, CCT6P2, CNOT7P1, CAMTA2, CFL1P2, HNRNPA1P17, TUBG2, RP4-635E18.9, LRRC37A16P, PIWIL3, CLEC18A, ACTG1P11,
ACTG1P2, SLC25A38, CXXC4, CTD-2554C21.2, TMEM88, SERTAD3, ENKD1, ASPA, FAM13C, VTI1B, CUL1, AP002381.2, TRAPPC12, XRCC1, SNX2, ZNF257, KRABD4, MCUB, RPL8P2, AL356289.1, CAPN13, PDIA5, AL353662.1, RPL23AP43, CTD-2086L14.1,
BRD7P2, ZCCHC17, KBTBD3, RP11-343C2.11, SH2D6, N4BP2L1, LAX1, EPN2, UBE2L6, RP11-314N13.10, TOX3, ZIK1P1, CDK2AP2, IFT43, TMEM185A, MAML1, FAM180B, CYP2B7P, BCAP29, GRK7, TIAM1, APBB2, VPS4A, INSL6, LRRC37A6P,
LIAS, INTU, ZNF593, ZSCAN10, PDRG1, MTERF4, ITIH1, PPP5C, FRG2C, PRMT2IP, ODAD1, TCP11L1, MRPL49, NAPEPLD, C2CD2L, SPATA6, ERAL1, GIMAP7, SUCLA2, ACVR2A, RNF170, FCSK, SLC25A5P1, CARF, SEC31A,
DYNC1LI2, IMP4, TMOD2, KLK2, GALNT12, ERCC6, PHC1, WDR27, CTD-3105H18.18, CCM2, ACVRL1, CAMK1D, GOLGA2P5, RP11-619A10.1, PCCB, TECPR1, TDRD1, TARS3, KNG1, SMARCC2, LMX1B, XPA, F11R, BEND7, MYO5C,
CAPS2, CIRBP, ZNF563, ZC3H14, GALNT13, BOC, TSEN54, RP11-33B1.1, HLA-J, RP11-437B10.1, ENTR1, AC019050.1, ZNF274, AC009245.3, PRR29, SPATA6L, DDX60L, PIGG, CCS, SEC11C, NOSIP, ESR2, RP11-3K16.1, NIPA2, RGPD6,
RP5-859M6.1, GAPDHP71, DZIP1, ZNF780B, PHF14, AFDN, ECHDC2, STK32C, PLS3, BRD7, ETV2, AC004980.9, KCNK10, UBA1, DACT1, NUP54, GTF2IRD2B, SPOP, NHSL2, AC013474.4, MAGI3, MTCO3P13, CHD6, TECPR2, MAPDA,
SNRPN, RPIA, PDE1A, ADAMTSL4, DCAF4L1, CFHR1, PPFIBP2, HNRNPA1P6, HIPK2, ZNF559, CHD4, FGFR2, ARMCX1, RP11-313J2.1, CPSF4, ATP13A4, LRBA, SKIDA1, ILKAP, SGSM3, ZNF135, ZMIZ1, GSTA3, GRM7, ZNF483,
STK33, ATP9B, UBR2, AGBL2, LEMD2, RP11-506B6.7, PIGO, PBX1, LDHC, RP11-472B18.1, HYDIN2, FGF22, MAGI1, RRBP1, RP11-96L14.7, AP3B1, FAM149B1, ZNF737, PTPRM, HERC2, SIGLEC1, DYNC2I1, OMA1, POLM, SLC25A3,
DOCK3, DNAH6, RNPC3, RP11-317B17.4, ARHGAP8, CUBN, EVA1A, NTN5, TUBGCP6, ZNF33A, RPL12P4, GLG1, YLPM1, NIPAL3, METTL6, LRIG3, RHOA, EML5, XTBD1, TK2, PTPN21, ANKRD13C, ZNF107, VAMP5, GRHL2,
PTPN13, VENTXP4, ITGA9, MAPKAPK5, SUPT5H, SLC12A8, L3MBTL1, NSD1, BIVM-ERCC5, FOCAD, ALG11, SH3YL1, CCDC187, RAB3A, HYDIN, FGF13, MTR, CAPRIN2, RP1-3E10.2, C8orf44, COL4A3, SETD4, NEK11, ZNF251, RAB11FIP4

Transcription factor: ZNF418 (zinc finger protein 418)
